GO term: UDP-glucose transmembrane transport
Species: Bos taurus
Database: Gene Ontology annotations
Description: The process in which UDP-glucose is transported across a membrane.
Identifier: GO:0015786
Parent terms: is a pyrimidine nucleotide-sugar transmembrane transport
Aspect: biological process
Evidence codes: IBA biological aspect of ancestor; IEA electronic annotation

Genes annotated directly (3):
- SLC35B1 (solute carrier family 35 member B1): involved in, IEA
- SLC35D3 (solute carrier family 35 member D3): involved in, IEA
- SLC35H1 (solute carrier family 35 member H1): involved in, IBA
